Organism: Homo sapiens
Source: GenCC gene-disease validity submissions

Genes (1):
- PRDX3 (peroxiredoxin 3): strong (autosomal dominant, Labcorp Genetics (formerly Invitae)) PMID:31782998

Disease: corneal dystrophy, punctiform and polychromatic pre-descemet
Identifier: MONDO:0859248
